Disease: junctional epidermolysis bullosa Herlitz type
Species: Xenopus tropicalis
Database: Alliance of Genome Resources disease annotations
Description: A junctional epidermolysis bullosa characterized by autosomal recessive inheritance of severe blisters and extensive erosions, localized to the skin and mucous membranes, resulting in a failure to thrive and that has material basis in mutations in any 1 of the 3 genes encoding the subunits of laminin-5: LAMA3, LAMB3, and LAMC2. The Herlitz type is more severe than the related non-Herlitz type of junctional epidermolysis bullosa.
Identifier: DOID:0060737
Synonyms: epidermolysis bullosa junctionalis, Herlitz type; Epidermolysis Bullosa Letali; epidermolysis bullosa letalis; Herlitz-Pearson-type epidermolysis bullosa; JEB-H; JEB-Herlitz type
Parent terms: is a autosomal recessive disease; is a junctional epidermolysis bullosa
Evidence codes: IEA electronic annotation

Associated genes (3):
- itga6 (integrin subunit alpha 6): implicated via orthology, IEA based on Itga6 (Mmu)
- lamb3 (laminin subunit beta 3): implicated via orthology, IEA based on Lamb3 (Mmu)
- lamc2 (laminin subunit gamma 2): implicated via orthology, IEA based on Lamc2 (Mmu)
